Organism: Mus musculus
Source: MSigDB 2026.2.Mm, GO biological process

Members (11):
Grem1, Atraid, Ahr, Plxnb1, Eif2ak2, Nell1, Mn1, Smad3, Gdpd2, Bcl2, Sfrp1

Gene list: GOBP_NEGATIVE_REGULATION_OF_OSTEOBLAST_PROLIFERATION
negative regulation of osteoblast proliferation
Exact source: GO:0033689
